monosaccharide metabolic process
Dictyostelium discoideum, Gene Ontology annotations

The chemical reactions and pathways involving monosaccharides, the simplest carbohydrates. They are polyhydric alcohols containing either an aldehyde or a keto group and between three to ten or more carbon atoms. They form the constitutional repeating units of oligo- and polysaccharides.

Identifier: GO:0005996
Synonyms: monosaccharide metabolism
Parent terms: is a carbohydrate metabolic process; is a small molecule metabolic process
Child terms with annotated genes: hexose metabolic process (37); pentose metabolic process (2); monosaccharide biosynthetic process (11); monosaccharide catabolic process (8)
Aspect: biological process
Evidence codes: IBA biological aspect of ancestor

Genes annotated directly (1):
- galE (UDP-glucose 4-epimerase): involved in, IBA

Further genes annotated to more specific terms (38):
alfA, DDB_G0271904, DDB_G0276661, DDB_G0280831, DDB_G0282525, DDB_G0287723, DDB_G0290857, DDB_G0292440, DDB_G0293982, fba, fbp, g6pd-1, g6pd-2, galK, glb1, glb2, glk, gpdA, gpi, gpmA, manA, manB, manC, manD, manE,
manF, manG, mipp1, pckA, pfkA, pgkA, pmmA, pmmB, rbsk, rpiA, sds, tpiA, uppA
